Set: thap11
Species: Homo sapiens
Database: Harmonizome dataset GeneRIF Biological Term Annotations
Description: THAP domain containing 11. The protein encoded by this gene contains a THAP domain, which is a conserved DNA-binding domain that has striking similarity to the site-specific DNA-binding domain (DBD) of Drosophila P element transposases. [provided by RefSeq, Jul 2008] (NCBI Entrez Gene Database, 57215)
Set type: biological term
Association: gene-biological term associations from literature-supported statements describing functions of genes
Measurement: association by literature curation

Genes (7):
HCFC1 ZNF143 CD44 MYC PCBP1 YY1 THAP11
